# Shprintzen syndrome

Organism: Homo sapiens
Source: DisGeNET, all sources
Class: Disease or Syndrome

Score 0.3 or more (16):
TBX1 COMT CRKL DGCR HIRA UFD1 DGCR6 DGCR2 DGCR8 ARVCF FGF8 GP1BB RREB1 ESS2 SEC24C JMJD1C

Score 0.1 to 0.3 (5):
- EDNRA (endothelin receptor type A)
- MAPK1 (mitogen-activated protein kinase 1)
- TRAPPC10 (trafficking protein particle complex subunit 10)
- CHRD (chordin)
- PRICKLE1 (prickle planar cell polarity protein 1)

Score below 0.1, mostly text-mined (25):
- GSC2 (goosecoid homeobox 2)
- PRODH (proline dehydrogenase 1)
- MED15 (mediator complex subunit 15)
- TBX5 (T-box transcription factor 5)
- ARSA (arylsulfatase A)
- CHRNA7 (cholinergic receptor nicotinic alpha 7 subunit)
- CLTC (clathrin heavy chain)
- EDN1 (endothelin 1)
- HTC2 (hypertrichosis 2 (generalized, congenital))
- SEPTIN5 (septin 5)
- RANBP1 (RAN binding protein 1)
- SLC7A4 (solute carrier family 7 member 4)
- SLC25A1 (solute carrier family 25 member 1)
- TBX3 (T-box transcription factor 3)
- CLDN5 (claudin 5)
- APOL1 (apolipoprotein L1)
- SNAP29 (synaptosome associated protein 29)
- MBD5 (methyl-CpG binding domain protein 5)
- PRDM9 (PR/SET domain 9)
- MRPL40 (mitochondrial ribosomal protein L40)
- POLR2M (RNA polymerase II subunit M)
- DGCR6L (DiGeorge syndrome critical region gene 6 like)
- GCOM1 (GCOM1, MYZAP-POLR2M combined locus)
- SCZD12 (schizophrenia 12)
- MYZAP (myocardial zonula adherens protein)

UMLS: C0220704
